Organism: Homo sapiens
Source: Enrichr library PFOCR Pathways 2023
Set type: genes read from a pathway figure of a published paper
Resource: https://pfocr.wikipathways.org/

Genes (9):
BAX, IFNG, IRF9, JAK1, JAK2, PIAS1, SRF, STAT2, TYK2

Gene set: PMC4740301 F3
Study: PMC4740301
